IFITM2
Homo sapiens, miEAA, NPInter mature

microRNAs (6):
- hsa-miR-1185-5p
- hsa-miR-1224-3p
- hsa-miR-1286
- hsa-miR-3155a
- hsa-miR-491-3p
- hsa-miR-637
